Cell type: Stem cells, Incisor
Species: Mus musculus
Database: singleCellBase
Subtypes: Runx2+/Gli1+ niche cells
Papers: Runx2+ Niche Cells Maintain Incisor Mesenchymal Tissue Homeostasis through IGF Signaling
Tissue: Incisor

Markers, PMID 32783935 (2):
Gli1, Runx2
